# TRIM73

Organism: Homo sapiens
Source: miEAA, miRTarBase mature

microRNAs (25):
- hsa-miR-8054
- hsa-miR-2682-5p
- hsa-miR-6511b-5p
- hsa-miR-1278
- hsa-miR-940
- hsa-miR-186-3p
- hsa-miR-610
- hsa-miR-3976
- hsa-miR-6893-5p
- hsa-miR-556-5p
- hsa-miR-3973
- hsa-miR-548k
- hsa-miR-6858-3p
- hsa-miR-548av-5p
- hsa-miR-1295b-3p
- hsa-miR-335-5p
- hsa-miR-619-5p
- hsa-miR-6811-5p
- hsa-miR-1910-3p
- hsa-miR-6808-5p
- hsa-miR-6506-5p
- hsa-miR-34b-5p
- hsa-miR-6511a-5p
- hsa-miR-5089-5p
- hsa-miR-449c-5p
